# detection of molecule of bacterial origin

Organism: Caenorhabditis elegans
Source: Gene Ontology annotations
Aspect: biological process
Evidence codes: IMP mutant phenotype

The series of events in which a stimulus from a molecule of bacterial origin is received and converted into a molecular signal.

Genes annotated directly (1):
- daf-7 (Dauer larva development regulatory growth factor daf-7): involved in, IMP PMID:25303524

Identifier: GO:0032490
Synonyms: detection of bacteria associated molecule; detection of bacterial associated molecule; detection of bacterium associated molecule
Parent terms: is a response to molecule of bacterial origin; is a detection of chemical stimulus; is a detection of external biotic stimulus
